Organism: Homo sapiens
Source: Enrichr library PheWeb 2019
Set type: genes mapped to variants associated with a trait
Resource: http://pheweb.sph.umich.edu/

Genes (17):
- ADAMTSL1 (ADAMTS like 1)
- ZC3H15 (zinc finger CCCH-type containing 15)
- OSTF1 (osteoclast stimulating factor 1)
- MCTP2 (multiple C2 and transmembrane domain containing 2)
- GRM7 (glutamate metabotropic receptor 7)
- CNTN4 (contactin 4)
- DLGAP2 (DLG associated protein 2)
- GALNT18 (polypeptide N-acetylgalactosaminyltransferase 18)
- SLIT3 (slit guidance ligand 3)
- NELL1 (neural EGFL like 1)
- LPP (LIM domain containing preferred translocation partner in lipoma)
- TPPP (tubulin polymerization promoting protein)
- BCO1 (beta-carotene oxygenase 1)
- SIK1 (salt inducible kinase 1)
- CCDC42 (coiled-coil domain containing 42)
- RALGAPA2 (Ral GTPase activating protein catalytic subunit alpha 2)
- PDGFA (platelet derived growth factor subunit A)

Gene set: Other disorders of eye
